Organism: Sus scrofa
Source: Gene Ontology annotations
Aspect: molecular function
Evidence codes: IEA electronic annotation

Genes annotated directly: enables, IEA (15):
RPS6KB1, DYRK2, TESK2, PRKAA2, TTK, DSTYK, TESK1, SGK1, DYRK1B, DYRK4, DYRK1A, TNK2, PRKCG, CLK3, DYRK3

Further genes annotated to more specific terms (8):
- MAP2K3 (mitogen-activated protein kinase kinase 3)
- MAP2K4 (mitogen-activated protein kinase kinase 4)
- MAP2K5 (mitogen-activated protein kinase kinase 5)
- MAP2K6 (mitogen-activated protein kinase kinase 6)
- PAK3 (p21 (RAC1) activated kinase 3)
- MAP2K7 (mitogen-activated protein kinase kinase 7)
- MAP2K1 (mitogen-activated protein kinase kinase 1)
- MAP2K2 (mitogen-activated protein kinase kinase 2)

GO term: protein serine/threonine/tyrosine kinase activity
Catalysis of the reactions: ATP + a protein serine = ADP + protein serine phosphate; ATP + a protein threonine = ADP + protein threonine phosphate; and ATP + a protein tyrosine = ADP + protein tyrosine phosphate.
Identifier: GO:0004712
Synonyms: dual-specificity kinase activity; dual-specificity protein kinase
Parent terms: is a protein kinase activity
Child terms with annotated genes: MAP kinase kinase activity (8)
